Organism: Homo sapiens
Source: Probes & Drugs

Targets (5):
- AMPC: biochemical pActivity 4.4
- FTL (ferritin light chain): biochemical pActivity 4.4
- HTT (huntingtin): biochemical pActivity 4.45
- LMNA (lamin A/C): biochemical pActivity 4.45
- RORC (RAR related orphan receptor C): biochemical pActivity 4.45

Compound: (-)-Anomalin
